kinase regulator activity
Gallus gallus, Gene Ontology annotations

Modulates the activity of a kinase, an enzyme which catalyzes of the transfer of a phosphate group, usually from ATP, to a substrate molecule.

Identifier: GO:0019207
Parent terms: is a enzyme regulator activity
Child terms with annotated genes: kinase activator activity (99); kinase inhibitor activity (64); protein kinase regulator activity (179); phosphatidylinositol 3-kinase regulator activity (8); 1-phosphatidylinositol-3-kinase regulator activity (5)
Aspect: molecular function
Evidence codes: IBA biological aspect of ancestor; IEA electronic annotation

Genes annotated directly (3):
- GSKIP (GSK3B interacting protein): enables, IBA
- BCCIP (BRCA2 and CDKN1A interacting protein): enables, IEA
- PIK3R1 (phosphoinositide-3-kinase regulatory subunit 1): enables, IEA

Further genes annotated to more specific terms (197):
A0A8V0X1T3, A0A8V0XAB0, A0A8V0XIK0, A0A8V0XW03, A0A8V0YBG2, A0A8V0YJ50, A0A8V0Z9W4, A0A8V0ZUU8, ABL1, AFAP1L2, AGRN, ALG3, ALK, ALKAL2, ALS2, ANGPT4, ANKLE2, ANKRD42, ANKRD54, APC, ATAD3B, ATG14, AXIN1, BCL10, CAB39,
CALM1, CAMK2N1, CAV1, CCDC88A, CCNA1, CCNA2, CCNB1, CCNB3, CCNC, CCND1, CCND2, CCND3, CCNE1, CCNF, CCNG1, CCNH, CCNI, CCNI2, CCNJ, CCNJL, CCNK, CCNL1, CCNL2, CCNO, CCNT1,
CCNT2, CD24, CDK5R1, CDK5R2, CDKN1A, CDKN1B, CDKN1C, CDKN2B, CEP43, CIB1, CIT, CKS1B, CKS2, CNPPD1, CSNK2B, DAB2IP, DBF4, DBF4B, DELE, DEPTOR, DGKQ, DNAJC3, DUSP22, DUSP3, EEF1A1,
EGF, EGFR, ERBB3, ERCC6, EREG, ETAA1, FAM20A, FAM212A, FERMT2, GCN1, GHRL, GPRC5A, GPRC5B, GPRC5C, GREM1, GRM5, HBEGF, HEXIM1, HSP90AB1, HSPA5, HSPB1, HTRA2, HYAL2, IBTK, IFT27,
IGF2, INKA2, INSR, ITSN1, KAT2B, KIDINS220, LAMTOR3, LOC101751545, LOC419242, LRP6, MAP2K1, MAP3K12, MAP3K13, MAPRE3, MBIP, MLST8, MNAT1, MOB1A, MOB2, MOB3A, MOB3B, MOB3C, MTCP1, NBN, NCKAP1L,
NEK9, NGF, NOLC1, NRG1, PAK1IP1, PAK2, PARP16, PARP6, PARP8, PARVA, PCASP1, PDE8A, PIK3IP1, PIK3R2, PIK3R3, PIK3R5, PIK3R6, PKIA, PKIB, PKIG, PPEF2, PPP2R5A, PREX1, PREX2, PRKAG1,
PRKAG2, PRKAR1A, PRKAR1B, PRKAR2A, PRKAR2B, PRKD1, PRKRIP1, PRR5, PRR5L, PTPRB, PTPRC, QARS, RAB7L1, RACK1, RAD50, RGCC, RHOH, RPLP1, RPTOR, RUBCN, SAMD15, SAP30BP, SAV1, SH3BP5, SMCR8,
SOCS3, SPRED1, SPRY1, SPRY2, SPRY3, SPRY4, STAP1, STK11, STRADA, STRADB, TAB1, TF, TNKS1BP1, TOM1L1, TOPBP1, TPX2, TRIB1, WDR81, WDR91, WNK1, WNT11, YWHAB
